establishment of organelle localization
Homo sapiens, miEAA, miRPathDB GO Biological process mature

microRNAs (11):
hsa-miR-100-5p hsa-miR-1296-5p hsa-miR-149-5p hsa-miR-186-5p hsa-miR-203a-3p hsa-miR-374c-3p hsa-miR-376c-3p hsa-miR-5683 hsa-miR-615-3p hsa-miR-9-5p hsa-miR-92a-3p
